microRNA set: STAT5B
Species: Homo sapiens
Database: miEAA, miRTarBase mature

microRNAs (25):
hsa-miR-106b-3p, hsa-miR-1226-5p, hsa-miR-1229-3p, hsa-miR-134-5p, hsa-miR-150-5p, hsa-miR-182-3p, hsa-miR-1914-3p, hsa-miR-19a-3p, hsa-miR-19b-3p, hsa-miR-23b-3p, hsa-miR-28-3p, hsa-miR-28-5p, hsa-miR-3184-5p, hsa-miR-324-3p, hsa-miR-335-3p, hsa-miR-423-5p, hsa-miR-4762-5p, hsa-miR-4789-3p, hsa-miR-5194, hsa-miR-526b-5p, hsa-miR-6734-5p, hsa-miR-6738-5p, hsa-miR-6834-5p, hsa-miR-8485, hsa-miR-93-3p
